Disease: ovarian dysgenesis 5
Species: Homo sapiens
Database: Rat Genome Database disease ontology annotations
Description: A 46 XX gonadal dysgenesis that has material basis in homozygous mutation in the SOHLH1 gene on chromosome 9q34.
Identifier: DOID:0080497
Synonyms: ODG5
Parent terms: is a autosomal recessive disease; is a 46 XX gonadal dysgenesis
Evidence codes: IAGP association of genotype and phenotype

Genes annotated directly (1):
- SOHLH1 (spermatogenesis and oogenesis specific basic helix-loop-helix 1): IAGP from ClinVar; IAGP from OMIM; IAGP from ClinVar PMID:25741868; 2 more
